# postsynapse

Organism: Gallus gallus
Source: Gene Ontology annotations
Aspect: cellular component
Further genes annotated only to more specific terms: 345
Evidence codes: IBA biological aspect of ancestor; IEA electronic annotation; ISS sequence or structural similarity

The part of a synapse that is part of the post-synaptic cell.

Genes annotated directly (3):
- ADGRB3 (adhesion G protein-coupled receptor B3): is active in, IBA | located in, IEA
- NCDN (neurochondrin): is active in, IEA | located in, ISS; IEA
- RGS7BP (regulator of G-protein signaling 7 binding protein): is active in, IBA; IEA

Genes annotated directly: is active in, IEA (45):
ATAD1, CAP1, KIF1B, VPS35, RPLP0, AGO2, THY1, FRRS1L, SYT17, PURA, RAB17, PRKAR2B, CDC42, PDXP, SRGAP3, CPSF2, WASF3, FXR1, TFRC, NCKAP1, LNX1, GNA13, ELMO1, AP3D1, RAPGEF2,
A0A8V0ZNK1, DACT1, CASKIN1, CAPN2, RAC1, PFN2, CPLX1, RPL8, CYFIP1, DMD, LRFN2, UBE3B, DIXDC1, FGF22, KCTD8, SWAP70, ARPC2, SNX27, ZDHHC5, MAP1B

Genes annotated directly: located in, IEA (38):
C9orf72, PSEN1, SLC1A1, LRRK2, P2RX7, P2RX6, SNX14, C1QA, AP3M1, GPHN, TANC2, TRIO, FRMPD4, HOMER1, SCRIB, AP2B1, AP2M1, PPP3R1, ARHGEF7, BEGAIN, TANC1, DRP2, RAB3A, CYP46A1, RASGRF2,
SMCR8, P2RX2, P2RX3, ZNF804A, GRK2, NYX, P2RX1, BRAF, CUL3, MKLN1, IGF1, P2RX5, P2RX4

Genes annotated directly: is active in, IBA (13):
- STRN (striatin)
- GABRA1 (gamma-aminobutyric acid type A receptor alpha1 subunit)
- GABRE (gamma-aminobutyric acid type A receptor gamma3 subunit)
- GABRA3 (gamma-aminobutyric acid type A receptor alpha3 subunit)
- GABRA5 (gamma-aminobutyric acid type A receptor alpha5 subunit)
- PALM (paralemmin)
- GIT1 (G protein-coupled receptor kinase interacting ArfGAP 1)
- GABRA6 (gamma-aminobutyric acid type A receptor alpha6 subunit)
- GABRA4 (gamma-aminobutyric acid type A receptor alpha4 subunit)
- GABRG2 (gamma-aminobutyric acid type A receptor gamma2 subunit)
- STX3 (syntaxin 3)
- GABRG1 (gamma-aminobutyric acid type A receptor gamma1 subunit)
- DAG1 (dystroglycan 1)

Complexes and other annotated entities (8):
- Muscle-type nicotinic acetylcholine receptor complex, alpha1-beta1-delta-gamma: located in, IEA
- Neuronal nicotinic acetylcholine receptor complex, 2xalpha4-3xbeta2: located in, IEA
- Neuronal nicotinic acetylcholine receptor complex, 3xalpha4-2xbeta2: located in, IEA
- Neuronal nicotinic acetylcholine receptor complex, alpha3-alpha6-beta2-beta3: located in, IEA
- Neuronal nicotinic acetylcholine receptor complex, alpha3-alpha6-beta4: located in, IEA
- Neuronal nicotinic acetylcholine receptor complex, alpha7: located in, IEA
- Neuronal nicotinic acetylcholine receptor complex, alpha9: located in, IEA
- Neuronal nicotinic acetylcholine receptor complex, alpha9-alpha10: located in, IEA

Identifier: GO:0098794
Parent terms: is a cellular anatomical structure; part of synapse
Child terms with annotated genes: dendritic spine (76); postsynaptic membrane (202); postsynaptic endocytic zone (1); postsynaptic endosome (7); postsynapse of neuromuscular junction (1); postsynaptic cytosol (11); postsynaptic cytoskeleton (12); postsynaptic specialization (226); postsynaptic Golgi apparatus (3)
